Relations of Homo sapiens H4C11 in curated interaction databases, through Pathway Commons (part 2 of 3)

H4C11 interacts with HIRIP3 (BioGRID) [PMID 22863883, 30804502]; HJURP (IntAct/BioGRID) [PMID 19410544, 20080577, 21478274, 33961781]; HLA-A (BIND) [PMID 15688035]; HLTF (BioGRID) [PMID 27248496, 30804502]; HMBOX1 (BioGRID) [PMID 30804502]; HMG20A (BioGRID) [PMID 27248496, 30804502]; HMG20B (BioGRID) [PMID 30804502]; HMGA1 (IntAct/BioGRID) [PMID 30021884, 30804502, 35271311]; HMGA2 (BioGRID) [PMID 36835656]; HMGB1 (IntAct/BioGRID) [PMID 29721183, 30804502]; HMGB2 (BioGRID) [PMID 27248496]; HMGN1 (BIND/BioGRID) [PMID 15345777, 30804502]; HMGN2 (IntAct/BioGRID) [PMID 30021884, 30804502]; HMGN3 (BioGRID) [PMID 30804502]; HMGN4 (BioGRID) [PMID 30804502, 33961781]; HMGN5 (BioGRID) [PMID 30804502, 35271311]; HMGXB4 (BioGRID) [PMID 30804502]; HNRNPA0 (BioGRID) [PMID 27248496, 30804502]; HNRNPA1 (BioGRID) [PMID 30804502]; HNRNPA2B1 (BioGRID) [PMID 27248496, 30804502]; HNRNPA3 (IntAct/BioGRID) [PMID 24502978, 27248496, 30804502]; HNRNPAB (BioGRID) [PMID 27248496, 30804502]; HNRNPC (BioGRID) [PMID 27248496, 30804502]; HNRNPCL2 (IntAct) [PMID 24502978]; HNRNPD (BioGRID) [PMID 26318153, 27248496, 30804502].
H4C11 interacts with HNRNPDL (BioGRID) [PMID 30804502]; HNRNPF (BioGRID) [PMID 30804502]; HNRNPH1 (IntAct/BioGRID) [PMID 24502978, 30804502]; HNRNPH2 (BioGRID) [PMID 30804502]; HNRNPH3 (BioGRID) [PMID 30804502]; HNRNPK (BioGRID) [PMID 30804502]; HNRNPL (BioGRID) [PMID 30804502]; HNRNPM (BioGRID) [PMID 30804502]; HNRNPR (BioGRID) [PMID 30804502, 35831314]; HNRNPU (IntAct/BioGRID) [PMID 24502978, 30804502]; HNRNPUL1 (BioGRID) [PMID 27248496, 30804502]; HNRNPUL2-BSCL2 (BioGRID) [PMID 30804502]; HOMEZ (BioGRID) [PMID 30804502]; HOXA10 (BioGRID) [PMID 30804502]; HOXA11 (BioGRID) [PMID 30804502]; HOXA3 (BioGRID) [PMID 30804502]; HOXC10 (BIND/BioGRID) [PMID 15616580, 30804502]; HOXC11 (BioGRID) [PMID 30804502]; HOXC8 (BIND) [PMID 15616580]; HOXC9 (BioGRID) [PMID 30804502]; HOXD9 (BioGRID) [PMID 30804502]; HP1BP3 (BioGRID) [PMID 30804502]; HPF1 (BioGRID) [PMID 27067600]; HSF1 (BioGRID) [PMID 36339263]; HSP90B1 (BioGRID) [PMID 27248496].
H4C11 interacts with HSPA1A (BioGRID) [PMID 27248496, 30804502]; HSPA1B (BioGRID) [PMID 27248496, 30804502]; HSPA4L (BioGRID) [PMID 27248496]; HSPA5 (BioGRID) [PMID 30804502, 35831314, 36042349]; HSPA6 (BioGRID) [PMID 30804502]; HSPA7 (IntAct/BioGRID) [PMID 27248496, 30021884, 30804502]; HSPA8 (BioGRID) [PMID 27248496, 30804502, 32687490]; HSPA9 (BioGRID) [PMID 30804502]; HSPB1 (BioGRID) [PMID 30804502]; HSPD1 (BioGRID) [PMID 30804502]; HSPH1 (BioGRID) [PMID 22863883, 27248496]; HTATSF1 (BioGRID) [PMID 30804502]; HTT (IntAct) [PMID 32814053]; HULC (BioGRID) [PMID 32572027]; IARS1 (BioGRID) [PMID 27248496]; IFI16 (BioGRID) [PMID 30804502]; IFI6 (BIND) [PMID 15502823]; IFNAR1 (BIND) [PMID 15345777]; IFNGR2 (BIND) [PMID 15345777]; IGFBP3 (BioGRID) [PMID 30725116]; IGFBP6 (BIND) [PMID 15616580]; IGSF3 (IntAct/BioGRID) [PMID 30021884]; IK (BioGRID) [PMID 30804502]; IKBIP (BioGRID) [PMID 30804502]; IL10RB (BIND) [PMID 15345777].
H4C11 interacts with IL12B (IntAct) [PMID 21310195]; IL2 (IntAct) [PMID 23543754]; ILF2 (BioGRID) [PMID 30804502]; ILF3 (BioGRID) [PMID 30804502]; ILVBL (BioGRID) [PMID 30804502]; IMPDH2 (BioGRID) [PMID 34079125]; ING1 (BioGRID) [PMID 30804502]; ING2 (BioGRID) [PMID 30804502]; ING3 (BioGRID) [PMID 30804502]; ING4 (BioGRID) [PMID 30804502]; ING5 (BioGRID) [PMID 30804502]; INIP (BioGRID) [PMID 30804502]; INO80 (IntAct/BioGRID) [PMID 19014934, 27248496, 29643506, 30804502]; INO80B (IntAct) [PMID 29643506]; INO80B-WBP1 (BioGRID) [PMID 30804502]; INO80C (BioGRID) [PMID 30804502]; INO80D (BioGRID) [PMID 30804502]; INO80E (BioGRID) [PMID 30804502]; INTS1 (BioGRID) [PMID 27248496, 30804502]; INTS10 (BioGRID) [PMID 30804502]; INTS11 (BioGRID) [PMID 30804502]; INTS12 (BioGRID) [PMID 30804502]; INTS13 (BioGRID) [PMID 30804502]; INTS14 (BioGRID) [PMID 27248496, 30804502]; INTS2 (BioGRID) [PMID 30804502].
H4C11 interacts with INTS3 (BioGRID) [PMID 30804502]; INTS4 (BioGRID) [PMID 30804502]; INTS5 (BioGRID) [PMID 30804502]; INTS6 (BioGRID) [PMID 30804502]; INTS7 (BioGRID) [PMID 30804502]; INTS9 (BioGRID) [PMID 30804502]; IPO4 (IntAct/BioGRID) [PMID 28514442, 33961781, 35831314]; IPO5 (BioGRID) [PMID 27248496]; IPO8 (BIND) [PMID 15616580]; IPO9 (IntAct) [PMID 24463511]; IQANK1 (IntAct) [PMID 24502978]; ISG20L2 (BioGRID) [PMID 30804502]; ISY1 (BioGRID) [PMID 30804502]; ITFG1 (BioGRID) [PMID 25437307]; ITGA4 (BioGRID) [PMID 22623428]; ITPR3 (BIND/BioGRID) [PMID 15688035, 30804502]; ITSN1 (BIND) [PMID 15345777]; IVL (IntAct) [PMID 26763441]; IWS1 (BioGRID) [PMID 30804502]; JADE1 (BioGRID) [PMID 29382722]; JADE3 (BioGRID) [PMID 30804502]; JAZF1 (BioGRID) [PMID 30804502]; JDP2 (BioGRID) [PMID 30804502]; JMJD1C (BioGRID) [PMID 30804502]; JMJD4 (IntAct) [PMID 24360279].
H4C11 interacts with JMJD6 (BioGRID) [PMID 22863883, 29373688]; JPH2 (IntAct/BioGRID) [PMID 30021884]; JRKL (BioGRID) [PMID 30804502]; JUN (IntAct/BioGRID) [PMID 25609649, 30804502]; JUNB (BioGRID) [PMID 30804502]; JUND (BioGRID) [PMID 30804502]; KANSL1 (BioGRID) [PMID 30804502]; KANSL2 (BioGRID) [PMID 30804502]; KANSL3 (BioGRID) [PMID 30804502]; KARS1 (BioGRID) [PMID 30804502]; KAT14 (BioGRID) [PMID 19103755, 30804502, 30890647]; KAT2A (BioGRID) [PMID 8684459, 14752096, 16096645, 16287840, 18206973, 30804502]; KAT2B (BIND/BioGRID) [PMID 8684459, 10777601, 10891493, 10958685, 11163245, 11818576 and 11 more]; KAT5 (IntAct/BioGRID) [PMID 10966108, 15005629, 16287840, 16844118, 19783983, 20351180 and 8 more]; KAT6A (BioGRID) [PMID 11742995, 17925393, 23431171, 26625199, 30804502, 36180891]; KAT7 (BioGRID) [PMID 15963510, 19393168, 20129055, 26625199, 27248496, 29382722 and 1 more]; KAT8 (BioGRID) [PMID 16227571, 19766566, 23415232, 30804502]; KCNAB1 (BIND) [PMID 15688037]; KCNJ15 (BIND) [PMID 15345777]; KDM1A (BioGRID) [PMID 30804502, 34079125]; KDM1B (BioGRID) [PMID 30804502]; KDM2A (IntAct/BioGRID) [PMID 24981860, 30804502]; KDM2B (BioGRID) [PMID 30804502]; KDM4A (IntAct/BioGRID) [PMID 16415788, 17190600, 22373579]; KDM4B (IntAct) [PMID 22373579].
H4C11 interacts with KDM5A (BioGRID) [PMID 30804502]; KDM6A (BioGRID) [PMID 30804502]; KHDRBS1 (BioGRID) [PMID 30804502]; KIF11 (BioGRID) [PMID 27248496]; KIF14 (BioGRID) [PMID 31586073]; KIF18B (BioGRID) [PMID 27248496, 30804502]; KIF20A (BioGRID) [PMID 30804502, 31586073]; KIF22 (BioGRID) [PMID 30804502]; KIF23 (BioGRID) [PMID 30804502, 31586073]; KIF2C (BioGRID) [PMID 30804502]; KIF3A (IntAct) [PMID 30021884]; KIF4A (BioGRID) [PMID 27248496, 30804502]; KLF13 (BioGRID) [PMID 30804502]; KLF16 (BioGRID) [PMID 30804502]; KLF4 (BioGRID) [PMID 30804502]; KLF5 (BioGRID) [PMID 30804502]; KLHL20 (BioGRID) [PMID 33961781]; KMT2A (BioGRID) [PMID 16878130, 20452361, 27248496, 30804502]; KMT2B (BioGRID) [PMID 30804502]; KMT2C (BioGRID) [PMID 30604749, 30804502, 31127101]; KMT2D (BioGRID) [PMID 30604749, 30804502, 31127101]; KMT5A (IntAct/BioGRID) [PMID 12121615, 15933069, 15933070, 15964846, 18418072, 18512960 and 3 more]; KMT5B (BioGRID) [PMID 15145825]; KMT5C (BioGRID) [PMID 15145825]; KNOP1 (BioGRID) [PMID 30804502].
H4C11 interacts with KPNA2 (BioGRID) [PMID 30804502]; KPNA4 (IntAct) [PMID 22810585]; KPNA5 (IntAct) [PMID 22810585]; KPNB1 (BioGRID) [PMID 30804502]; KRR1 (BioGRID) [PMID 33961781]; KRT17 (BioGRID) [PMID 29859926]; KRT18 (BioGRID) [PMID 27248496, 30804502]; KRT19 (BioGRID) [PMID 27248496]; KRT6B (BIND) [PMID 15616580]; KRT8 (BIND/BioGRID) [PMID 15616580, 27248496]; KRTAP6-3 (BIND) [PMID 15345777]; KTN1 (BioGRID) [PMID 30804502]; L3MBTL1 (IntAct/BioGRID) [PMID 16415788, 17540172, 18026117]; L3MBTL2 (BioGRID) [PMID 20385135, 21596310, 24369422, 30804502]; L3MBTL3 (BioGRID) [PMID 30804502]; LAMA4 (BIND) [PMID 15688035]; LARP1B (IntAct/BioGRID) [PMID 30021884]; LARP7 (BioGRID) [PMID 26725010, 29845934]; LARS1 (BioGRID) [PMID 27248496]; LAS1L (BioGRID) [PMID 30804502]; LATS1 (BioGRID) [PMID 35941108]; LBR (BioGRID) [PMID 22052904, 30804502]; LCA5L (BIND) [PMID 15345777]; LCOR (BioGRID) [PMID 30804502]; LDLR (BioGRID) [PMID 30804502].
H4C11 interacts with LEMD2 (BioGRID) [PMID 30804502]; LEMD3 (BioGRID) [PMID 30804502]; LEO1 (BioGRID) [PMID 30804502]; LGALS9 (BioGRID) [PMID 31995728]; LIG3 (BioGRID) [PMID 27248496, 30804502]; LIN37 (IntAct/BioGRID) [PMID 17531812, 30804502]; LIN52 (BioGRID) [PMID 30804502]; LIN54 (IntAct/BioGRID) [PMID 17531812, 30804502]; LIN9 (BioGRID) [PMID 30804502]; LINC00479 (BIND) [PMID 15345777]; LLPH (BioGRID) [PMID 30804502]; LMNA (BioGRID) [PMID 25948554, 27248496, 30419336, 30804502]; LMNB1 (BioGRID) [PMID 30804502, 35271311]; LMNB2 (BioGRID) [PMID 30804502]; LMO3 (IntAct) [PMID 32814053]; LMO7 (BioGRID) [PMID 30804502]; LOXL2 (BioGRID) [PMID 31409639]; LRBA (BIND) [PMID 15616580]; LRIF1 (BioGRID) [PMID 30804502]; LRPPRC (IntAct/BioGRID) [PMID 24502978, 27248496]; LRRC59 (BioGRID) [PMID 30804502]; LRRK2 (IntAct) [PMID 31046837]; LRWD1 (BioGRID) [PMID 20850016, 27248496, 30804502]; LSM2 (BioGRID) [PMID 30804502]; LSM3 (BioGRID) [PMID 30804502].
H4C11 interacts with LSM4 (BioGRID) [PMID 30804502]; LSM5 (BioGRID) [PMID 30804502]; LSM6 (BioGRID) [PMID 30804502]; LSM7 (BioGRID) [PMID 30804502]; LTF (BIND) [PMID 15688037]; LUC7L (BioGRID) [PMID 30804502]; LUC7L2 (BioGRID) [PMID 30804502]; LUC7L3 (BioGRID) [PMID 30804502]; LUZP4 (BioGRID) [PMID 25662211]; LYAR (BioGRID) [PMID 30804502]; MACO1 (BioGRID) [PMID 30804502]; MACROH2A1 (BIND/IntAct/BioGRID) [PMID 16107708, 24502978, 25417162, 27248496, 33961781]; MACROH2A2 (BioGRID) [PMID 33961781]; MAFF (BioGRID) [PMID 30804502]; MAFG (BioGRID) [PMID 30804502]; MAFK (BioGRID) [PMID 30804502]; MAGOH (IntAct/BioGRID) [PMID 23084401]; MAGOHB (BioGRID) [PMID 30804502]; MAGT1 (BioGRID) [PMID 30804502]; MALAT1 (BioGRID) [PMID 28973437]; MANF (BIND) [PMID 15688037]; MAP1B (BioGRID) [PMID 27248496]; MAP3K1 (IntAct) [PMID 14743216]; MAP3K3 (IntAct) [PMID 14743216]; MAP3K7 (BIND/IntAct) [PMID 14743216, 15688035].
H4C11 interacts with MAP4K4 (BioGRID) [PMID 35271311]; MAP7 (BioGRID) [PMID 30804502]; MAP7D1 (BioGRID) [PMID 30804502]; MAP7D3 (BioGRID) [PMID 30804502]; MAPK1 (BioGRID) [PMID 19847302]; MAPK3 (BioGRID) [PMID 19847302]; MAPKAPK3 (BIND) [PMID 15688037]; MAPT (IntAct) [PMID 35063084]; MARS1 (BIND) [PMID 15616580]; MATR3 (BioGRID) [PMID 30804502]; MAU2 (BioGRID) [PMID 30804502]; MAX (BioGRID) [PMID 30804502]; MAZ (BioGRID) [PMID 30804502]; MBD1 (BioGRID) [PMID 30804502]; MBD2 (BioGRID) [PMID 30804502]; MBD3 (BioGRID) [PMID 30804502]; MBD4 (BioGRID) [PMID 30804502]; MBD5 (BioGRID) [PMID 36180891]; MBD6 (BioGRID) [PMID 36180891]; MBIP (BioGRID) [PMID 30804502]; MBTD1 (IntAct/BioGRID) [PMID 27153538, 30804502]; MCCC1 (BioGRID) [PMID 30804502]; MCCC2 (BioGRID) [PMID 30804502]; MCM10 (BioGRID) [PMID 35271311]; MCM2 (IntAct/DIP/BioGRID) [PMID 19862764, 25963833, 26167883, 27248496, 28514442, 33961781].
H4C11 interacts with MCM3 (IntAct/BioGRID) [PMID 19862764]; MCM4 (IntAct/BioGRID) [PMID 19862764, 27248496, 28514442, 33961781]; MCM5 (IntAct/BioGRID) [PMID 19862764, 25963833]; MCM6 (IntAct/BioGRID) [PMID 19862764, 27248496, 28514442, 33961781]; MCM7 (IntAct/BioGRID) [PMID 19862764, 27248496, 28514442, 33961781]; MCPH1 (BioGRID) [PMID 30804502]; MCRS1 (BioGRID) [PMID 30804502]; MDC1 (BioGRID) [PMID 27248496, 30804502]; MDFI (BIND) [PMID 15688035]; MDM2 (BIND) [PMID 15546622, 15616580]; MDN1 (BioGRID) [PMID 27248496, 30804502]; ME1 (BIND) [PMID 15688035]; MEAF6 (BioGRID) [PMID 30804502]; MECOM (BioGRID) [PMID 23858473, 30804502]; MECP2 (BioGRID) [PMID 21278419, 30804502]; MED1 (BioGRID) [PMID 27248496, 30804502]; MED10 (BioGRID) [PMID 30804502]; MED13 (BIND) [PMID 15616580]; MED17 (BioGRID) [PMID 30804502]; MED29 (BioGRID) [PMID 30804502]; MED4 (BioGRID) [PMID 30804502]; MED6 (BioGRID) [PMID 30804502]; MED9 (BioGRID) [PMID 30804502]; MEN1 (BioGRID) [PMID 14992727, 30804502]; MEPCE (BioGRID) [PMID 29845934].
H4C11 interacts with METAP2 (BIND) [PMID 15616580]; METTL1 (DIP) [PMID 26751069]; METTL14 (IntAct/BioGRID) [PMID 29507755]; METTL3 (IntAct/BioGRID) [PMID 29507755]; MFAP1 (BioGRID) [PMID 30804502]; MGA (BioGRID) [PMID 30804502]; MGMT (BIND/BioGRID) [PMID 15765097, 16226712]; MICALL2 (BioGRID) [PMID 36307841]; MIDEAS (BioGRID) [PMID 30804502]; MIER1 (BioGRID) [PMID 30804502]; MIF (BioGRID) [PMID 27248496]; MIS18A (BIND) [PMID 15345777]; MISP (BioGRID) [PMID 30804502]; MITF (BioGRID) [PMID 30804502]; MKI67 (BioGRID) [PMID 30804502]; MKRN2 (BIND) [PMID 15688037]; MLH1 (BIND) [PMID 15688037]; MLLT1 (BioGRID) [PMID 25921070, 30804502]; MLX (BioGRID) [PMID 30804502]; MLXIP (BioGRID) [PMID 30804502]; MLXIPL (BioGRID) [PMID 30804502]; MME (BIND) [PMID 15688037]; MMS22L (IntAct/BioGRID) [PMID 28514442, 33961781]; MNT (BioGRID) [PMID 30804502]; MOGS (BioGRID) [PMID 30804502].
H4C11 interacts with MORF4L1 (BioGRID) [PMID 30804502]; MORF4L2 (BioGRID) [PMID 30804502]; MPG (BioGRID) [PMID 30804502]; MPHOSPH8 (BioGRID) [PMID 30804502, 35831314]; MRE11 (BioGRID) [PMID 27248496, 30804502, 32966758]; MRGBP (BioGRID) [PMID 30804502]; MRPS14 (BioGRID) [PMID 33961781]; MSANTD3 (BioGRID) [PMID 30804502]; MSH2 (BioGRID) [PMID 30804502]; MSH3 (BioGRID) [PMID 27248496, 30804502]; MSL1 (BioGRID) [PMID 30804502]; MSL2 (BioGRID) [PMID 21726816, 30804502]; MSL3 (BioGRID) [PMID 16227571, 20943666, 30804502]; MTA1 (IntAct/BioGRID) [PMID 26028330, 30804502]; MTA2 (IntAct/BioGRID) [PMID 21983900, 27248496, 30804502]; MTDH (BioGRID) [PMID 30804502]; MTF1 (BioGRID) [PMID 28416769]; MTF2 (BioGRID) [PMID 30804502]; MTNAP1 (BioGRID) [PMID 30804502]; MTO1 (BIND) [PMID 15688035]; MTREX (BioGRID) [PMID 30804502]; MTUS1 (BIND) [PMID 15765097]; MUS81 (BioGRID) [PMID 30804502]; MVP (BioGRID) [PMID 33961781]; MXD4 (BioGRID) [PMID 30804502].
H4C11 interacts with MXI1 (BioGRID) [PMID 30804502]; MYB (BioGRID) [PMID 29954426]; MYBBP1A (BioGRID) [PMID 27248496, 30804502]; MYBL2 (BioGRID) [PMID 30804502]; MYC (BIND/IntAct/BioGRID) [PMID 15765097, 23079660, 29467282, 30804502, 35013218, 36424410]; MYCN (BioGRID) [PMID 35013218]; MYH10 (BioGRID) [PMID 27248496]; MYH8 (IntAct/BioGRID) [PMID 28514442]; MYH9 (BioGRID) [PMID 30804502]; MYL6 (BioGRID) [PMID 30804502]; MYLK (BIND) [PMID 15765097]; MYLK2 (IntAct/BioGRID) [PMID 31980649]; MYO1E (BioGRID) [PMID 35271311]; MYPOP (BioGRID) [PMID 30804502]; NAA40 (IntAct/DIP/BioGRID) [PMID 25619998, 30804502, 33916271]; NAB2 (BIND) [PMID 15616580]; NAIF1 (BioGRID) [PMID 30804502]; NAP1L1 (IntAct/BioGRID) [PMID 24463511, 24502978, 27248496, 30902546]; NAP1L4 (BioGRID) [PMID 9325046, 27248496]; NAPSA (BioGRID) [PMID 30804502]; NASP (IntAct/BioGRID) [PMID 19862764, 20167597, 28514442, 29104064, 33961781, 34786730 and 1 more]; NAT10 (BioGRID) [PMID 30804502]; NBN (BioGRID) [PMID 30804502]; NCAM2 (BIND) [PMID 15345777]; NCAPD3 (BioGRID) [PMID 30804502].
H4C11 interacts with NCAPH (BioGRID) [PMID 27248496]; NCAPH2 (BioGRID) [PMID 30804502]; NCBP2 (IntAct/BioGRID) [PMID 30804502, 32960270]; NCBP2AS2 (BioGRID) [PMID 30804502]; NCBP3 (IntAct/BioGRID) [PMID 32960270, 34079125]; NCK1 (BioGRID) [PMID 35271311]; NCL (BioGRID) [PMID 30804502, 35831314]; NCLN (BioGRID) [PMID 30804502]; NCOA2 (BioGRID) [PMID 14747462]; NCOA3 (BioGRID) [PMID 11163245, 14747462]; NCOA4 (BIND) [PMID 15870692]; NCOA5 (BioGRID) [PMID 30804502]; NCOA6 (BioGRID) [PMID 30804502]; NCOR1 (BioGRID) [PMID 15832170, 30804502]; NCOR2 (BIND/BioGRID) [PMID 12840002, 15616580, 15832170, 30804502]; NDC1 (BioGRID) [PMID 30804502]; NDN (BioGRID) [PMID 32529326]; NDUFA5 (BioGRID) [PMID 30804502]; NDUFB10 (BioGRID) [PMID 30804502]; NDUFS6 (BioGRID) [PMID 30804502]; NDUFS8 (BioGRID) [PMID 30804502]; NEB (IntAct/BioGRID) [PMID 30021884]; NECAP1 (BioGRID) [PMID 35271311]; NEK1 (BIND) [PMID 15616580]; NEK2 (BioGRID) [PMID 29863498].
H4C11 interacts with NEMP1 (BioGRID) [PMID 30804502]; NFE2L2 (BioGRID) [PMID 30804502]; NFIA (BioGRID) [PMID 30804502]; NFIB (BioGRID) [PMID 30804502]; NFIC (BioGRID) [PMID 30804502]; NFIL3 (BioGRID) [PMID 30804502]; NFIX (BioGRID) [PMID 30804502]; NFKB1 (IntAct) [PMID 25609649]; NFKBIL1 (BioGRID) [PMID 30804502]; NFRKB (BioGRID) [PMID 30804502]; NFX1 (BioGRID) [PMID 17267499]; NFXL1 (BioGRID) [PMID 30804502]; NGDN (BioGRID) [PMID 30804502]; NHP2 (BioGRID) [PMID 30804502]; NIFK (BioGRID) [PMID 30804502]; NINL (BioGRID) [PMID 28718761]; NIP7 (BioGRID) [PMID 30804502]; NIPBL (BioGRID) [PMID 30804502]; NKRF (BioGRID) [PMID 30804502]; NKTR (BioGRID) [PMID 30804502]; NKX2-1 (BioGRID) [PMID 28192407]; NLGN1 (IntAct) [PMID 24502978]; NME2 (BioGRID) [PMID 27248496]; NOC2L (BioGRID) [PMID 16322561, 30804502]; NOL10 (BioGRID) [PMID 30804502].
H4C11 interacts with NOL11 (BioGRID) [PMID 30804502]; NOL7 (BioGRID) [PMID 30804502]; NOL8 (BioGRID) [PMID 30804502]; NOL9 (BioGRID) [PMID 30804502]; NOLC1 (IntAct/BioGRID) [PMID 24502978, 30804502]; NOM1 (BioGRID) [PMID 30804502]; NONO (BioGRID) [PMID 30804502]; NOP10 (BioGRID) [PMID 30804502]; NOP16 (BioGRID) [PMID 30804502]; NOP2 (BioGRID) [PMID 30804502]; NOP56 (BioGRID) [PMID 27248496, 30804502]; NOP58 (BioGRID) [PMID 27248496, 30804502]; NOP9 (BioGRID) [PMID 30804502]; NPAT (IntAct/BioGRID) [PMID 28514442, 33961781]; NPM1 (IntAct/BioGRID) [PMID 16107701, 19862764, 20080577, 24502978, 29104064, 30804502 and 2 more]; NPM3 (BioGRID) [PMID 30804502]; NR2C2 (BioGRID) [PMID 30463901, 30804502]; NR2F1 (BioGRID) [PMID 30804502]; NR3C1 (BioGRID) [PMID 35124280]; NR4A1 (BioGRID) [PMID 30804502]; NRIP1 (BIND) [PMID 15345777]; NSD1 (BioGRID) [PMID 21806967, 24412544, 25494638, 30804502]; NSD2 (BioGRID) [PMID 25494638, 30804502, 31248990]; NSD3 (BioGRID) [PMID 25494638, 30804502]; NSUN5P2 (IntAct) [PMID 24502978].
H4C11 interacts with NTHL1 (BioGRID) [PMID 30804502]; NTRK1 (BIND/BioGRID) [PMID 15870692, 25921289]; NTS (BIND) [PMID 15616580]; NUCKS1 (BioGRID) [PMID 35271311]; NUDCD2 (BioGRID) [PMID 32665550]; NUDT21 (BioGRID) [PMID 30804502]; NUMA1 (BioGRID) [PMID 27248496, 30804502, 35271311]; NUP107 (BioGRID) [PMID 30804502]; NUP133 (BioGRID) [PMID 30804502]; NUP153 (BioGRID) [PMID 27248496, 30804502]; NUP188 (BioGRID) [PMID 30804502]; NUP205 (IntAct) [PMID 24502978]; NUP214 (BioGRID) [PMID 30804502]; NUP43 (BioGRID) [PMID 30804502, 37689310]; NUP50 (BioGRID) [PMID 30804502]; NUP62 (BioGRID) [PMID 30804502]; NUP88 (BioGRID) [PMID 30804502]; NUP93 (BioGRID) [PMID 30804502]; NUP98 (BioGRID) [PMID 30804502]; NUPR1 (BioGRID) [PMID 32780723]; NUSAP1 (BioGRID) [PMID 30804502]; NXF1 (BioGRID) [PMID 30804502]; OBSL1 (BioGRID) [PMID 24711643]; OGT (BioGRID) [PMID 30804502]; ONECUT2 (BioGRID) [PMID 30804502].
H4C11 interacts with ORC1 (IntAct/BioGRID) [PMID 22398447, 30804502, 31160578, 34581668]; ORC2 (BioGRID) [PMID 20850016, 30804502]; ORC3 (BioGRID) [PMID 20850016, 27248496, 30804502]; ORC4 (BioGRID) [PMID 20850016]; ORC5 (BioGRID) [PMID 20850016, 30804502]; OSBP (BioGRID) [PMID 22863883]; OSBPL3 (BioGRID) [PMID 30804502]; OSTM1 (BIND) [PMID 15688035]; OTX1 (BioGRID) [PMID 30804502]; OVOL2 (BioGRID) [PMID 35896951]; PABPC1 (BioGRID) [PMID 35831314]; PABPC4 (BioGRID) [PMID 27248496]; PABPN1 (BioGRID) [PMID 30804502]; PADI4 (BIND) [PMID 15345777]; PAF1 (BioGRID) [PMID 30804502]; PAGE5 (BioGRID) [PMID 33961781]; PAGR1 (BioGRID) [PMID 30804502]; PAK1 (BIND/BioGRID) [PMID 15864311]; PAK2 (BioGRID) [PMID 21724829]; PALB2 (BioGRID) [PMID 30804502, 32041954]; PAM16 (BioGRID) [PMID 30804502]; PAN2 (BioGRID) [PMID 23398456]; PARP1 (IntAct/BioGRID) [PMID 19470756, 20525793, 24463511, 27248496, 30804502, 33961781 and 2 more]; PARP10 (BIND/BioGRID) [PMID 15674325]; PARP2 (BioGRID) [PMID 27248496, 30804502, 33961781].
H4C11 interacts with PATZ1 (BioGRID) [PMID 30804502]; PAX6 (BioGRID) [PMID 30804502]; PAXBP1 (BIND/BioGRID) [PMID 15345777, 30804502]; PAXIP1 (BioGRID) [PMID 30804502]; PBK (BIND) [PMID 15765097]; PBRM1 (BioGRID) [PMID 20368734, 27248496, 30804502]; PC (BioGRID) [PMID 30804502]; PCBP1 (BioGRID) [PMID 30804502]; PCBP2 (BioGRID) [PMID 30804502]; PCCA (BioGRID) [PMID 30804502]; PCGF1 (BioGRID) [PMID 30804502]; PCGF6 (BioGRID) [PMID 30804502]; PCNA (DIP/BioGRID) [PMID 26751069, 27248496]; PDCD11 (BioGRID) [PMID 30804502]; PDE10A (BIND) [PMID 15688035]; PDGFC (BIND) [PMID 15616580]; PDS5A (BioGRID) [PMID 27248496, 30804502]; PDS5B (BioGRID) [PMID 27248496]; PELP1 (BioGRID) [PMID 15456770, 30804502]; PENK (BIND) [PMID 15765097]; PES1 (BioGRID) [PMID 27248496]; PEX11B (BioGRID) [PMID 30804502]; PFDN5 (BIND) [PMID 15616580]; PGAM5 (BioGRID) [PMID 30804502]; PGR (BIND) [PMID 15019994].
H4C11 interacts with PHB1 (BioGRID) [PMID 27025967, 30804502]; PHC2 (BioGRID) [PMID 30804502]; PHC3 (BioGRID) [PMID 30804502]; PHF1 (BioGRID) [PMID 29846670]; PHF12 (BioGRID) [PMID 30804502]; PHF14 (BioGRID) [PMID 27248496, 30804502]; PHF2 (BioGRID) [PMID 30804502]; PHF20 (IntAct/BioGRID) [PMID 16415788, 22449972, 30804502]; PHF20L1 (IntAct) [PMID 16415788]; PHF21A (BioGRID) [PMID 30804502]; PHF3 (BioGRID) [PMID 30804502]; PHF5A (BioGRID) [PMID 30804502]; PHF6 (BioGRID) [PMID 27248496]; PHF8 (BioGRID) [PMID 20622853, 30804502]; PHGDH (BioGRID) [PMID 36147463]; PHIP (BioGRID) [PMID 29089422]; PHRF1 (BioGRID) [PMID 30804502]; PIGR (BioGRID) [PMID 34638806]; PIH1D1 (BioGRID) [PMID 28515276]; PINK1 (BioGRID) [PMID 31300519]; PITX1 (BioGRID) [PMID 30804502]; PKD2 (BIND) [PMID 15616580]; PKP3 (BioGRID) [PMID 30804502]; PLEKHA4 (BioGRID) [PMID 31091453]; PLRG1 (BioGRID) [PMID 27248496, 30804502].
H4C11 interacts with PML (BioGRID) [PMID 17239008]; PNISR (BioGRID) [PMID 30804502]; PNKP (BioGRID) [PMID 27248496, 30804502]; PNN (BioGRID) [PMID 30804502]; POGZ (BioGRID) [PMID 27248496, 30804502]; POLA1 (BioGRID) [PMID 30104407]; POLB (BioGRID) [PMID 30804502]; POLDIP3 (BioGRID) [PMID 27248496, 30804502]; POLE3 (BioGRID) [PMID 30804502]; POLR1A (BioGRID) [PMID 27248496]; POLR1C (BioGRID) [PMID 30804502]; POLR1E (BioGRID) [PMID 30804502]; POLR1G (BioGRID) [PMID 30804502]; POLR2A (BioGRID) [PMID 30804502, 35831314]; POLR2B (BioGRID) [PMID 30804502]; POLR2C (BioGRID) [PMID 30804502]; POLR2D (BioGRID) [PMID 30804502, 35271311]; POLR2E (BioGRID) [PMID 30804502]; POLR2F (BioGRID) [PMID 30804502]; POLR2H (BioGRID) [PMID 30804502]; POLR2I (BioGRID) [PMID 30804502]; POLR2K (BioGRID) [PMID 30804502]; POLR2L (BioGRID) [PMID 30804502]; POLR3E (BioGRID) [PMID 30804502]; POM121C (BioGRID) [PMID 30804502].
H4C11 interacts with POP1 (BioGRID) [PMID 27248496, 30804502]; POPDC2 (BIND) [PMID 15688037]; POT1 (BioGRID) [PMID 30804502]; PPAN (BioGRID) [PMID 27248496]; PPHLN1 (BioGRID) [PMID 30804502]; PPIG (BioGRID) [PMID 30804502]; PPIH (BioGRID) [PMID 30804502]; PPIL4 (IntAct) [PMID 30021884]; PPM1G (BioGRID) [PMID 22863883]; PPM1H (IntAct) [PMID 31663853]; PPP1CA (BioGRID) [PMID 30804502]; PPP1CB (BioGRID) [PMID 27248496, 30804502]; PPP1CC (BioGRID) [PMID 30344098, 30804502]; PPP1R10 (BioGRID) [PMID 30804502]; PPP2R1A (BioGRID) [PMID 27248496, 30804502]; PPTC7 (BioGRID) [PMID 33961781]; PQBP1 (BioGRID) [PMID 30804502]; PRAME (IntAct/BioGRID) [PMID 23460923]; PRC1 (BioGRID) [PMID 30804502, 31586073]; PRDM11 (BioGRID) [PMID 30804502]; PRDM13 (IntAct/BioGRID) [PMID 24981860]; PRDM2 (BIND/BioGRID) [PMID 15765097, 30804502]; PRDX3 (BioGRID) [PMID 27248496]; PREB (BioGRID) [PMID 30804502]; PRICKLE4 (BIND) [PMID 15688035].
H4C11 interacts with PRKAB2 (IntAct) [PMID 24625528]; PRKACB (BioGRID) [PMID 34244791]; PRKAR2A (BioGRID) [PMID 27248496]; PRKCA (IntAct) [PMID 32814053]; PRKCB (IntAct/BioGRID) [PMID 31980649]; PRKDC (IntAct/BioGRID) [PMID 24463511, 24502978, 27248496, 30804502]; PRKN (BioGRID) [PMID 24244333, 32929329, 35256949, 35509820]; PRMT1 (IntAct/DIP/BioGRID) [PMID 11387442, 12704081, 15911693, 17043108, 17264152, 17426288 and 5 more]; PRMT3 (BioGRID) [PMID 22863883]; PRMT5 (IntAct/DIP/BioGRID) [PMID 14559996, 15485929, 15670829, 18404153, 20951943, 23071334 and 4 more]; PRMT6 (BioGRID) [PMID 18079182, 23349634]; PRMT7 (BioGRID) [PMID 17048991]; PRMT8 (BioGRID) [PMID 16051612, 17925405]; PRP4K (BioGRID) [PMID 27248496, 30804502]; PRPF19 (BioGRID) [PMID 30804502]; PRPF3 (BioGRID) [PMID 27248496, 30804502]; PRPF31 (BioGRID) [PMID 27248496, 30804502]; PRPF38A (BioGRID) [PMID 30804502]; PRPF4 (BioGRID) [PMID 30804502]; PRPF40A (BioGRID) [PMID 30804502]; PRPF6 (BioGRID) [PMID 27248496, 30804502]; PRPF8 (BioGRID) [PMID 28515276, 30804502]; PRR12 (BioGRID) [PMID 30804502]; PRSS21 (BioGRID) [PMID 30804502]; PSCA (BIND) [PMID 15765097].
H4C11 interacts with PSIP1 (BioGRID) [PMID 30804502]; PSME4 (IntAct/BioGRID) [PMID 23706739, 32447347]; PSMG1 (BIND) [PMID 15345777]; PTBP1 (BioGRID) [PMID 30804502]; PTCD3 (BioGRID) [PMID 35831314]; PTPN13 (BIND) [PMID 15616580]; PTPN6 (BioGRID) [PMID 35938192]; PTPRF (IntAct/BioGRID) [PMID 30021884]; PTPRG (BIND) [PMID 15688037]; PTRH2 (BioGRID) [PMID 30804502]; PURA (BioGRID) [PMID 27248496]; PURB (BioGRID) [PMID 27248496]; PVT1 (BIND) [PMID 15765097]; PWP2 (IntAct) [PMID 24502978]; PWWP2A (BioGRID) [PMID 30804502]; PXK (BIND) [PMID 15688037]; PXN (BIND) [PMID 15163412]; PYHIN1 (IntAct/BioGRID) [PMID 25665578]; QARS1 (BioGRID) [PMID 27248496]; QSER1 (BioGRID) [PMID 30804502]; RAB1A (IntAct) [PMID 24502978]; RAB3B (BioGRID) [PMID 34079125]; RABL3 (BioGRID) [PMID 30804502]; RACGAP1 (BioGRID) [PMID 27248496, 30804502]; RACK1 (BioGRID) [PMID 20410295].
H4C11 interacts with RAD18 (BioGRID) [PMID 30804502, 31076518]; RAD21 (BioGRID) [PMID 22145905, 27248496, 30804502]; RAD23A (BioGRID) [PMID 32209475]; RAD23B (BioGRID) [PMID 27248496, 30804502]; RAD50 (BioGRID) [PMID 30804502]; RAD51B (BIND/IntAct) [PMID 14595808]; RAE1 (BioGRID) [PMID 30804502]; RAG1 (BioGRID) [PMID 20122409]; RAI1 (BioGRID) [PMID 27248496, 30804502]; RALBP1 (IntAct/BioGRID) [PMID 31980649]; RALY (IntAct/BioGRID) [PMID 24502978, 30804502]; RALYL (IntAct) [PMID 24502978]; RAN (IntAct/BioGRID) [PMID 30021884, 30804502]; RANBP2 (BioGRID) [PMID 27248496, 30804502]; RANGAP1 (BioGRID) [PMID 27248496, 30804502]; RAPGEF2 (BioGRID) [PMID 25332235]; RARA (BioGRID) [PMID 16107701, 20080577, 29104064, 30804502, 34079125, 35831314]; RARB (BIND) [PMID 15688037]; RASAL1 (BIND) [PMID 15616580]; RAVER1 (BioGRID) [PMID 30804502]; RB1 (IntAct/BioGRID) [PMID 19249677]; RBBP4 (BIND/IntAct/BioGRID) [PMID 8858152, 9427644, 12628926, 19862764, 23178455, 24920672 and 7 more]; RBBP5 (BioGRID) [PMID 27248496, 30804502]; RBBP6 (BioGRID) [PMID 30804502]; RBBP7 (IntAct/DIP/BioGRID) [PMID 9427644, 18571423, 19862764, 20953179, 28514442, 29104064 and 2 more].
H4C11 interacts with RBBP8 (BioGRID) [PMID 31636387]; RBFOX2 (BioGRID) [PMID 30804502]; RBM10 (BioGRID) [PMID 27248496, 30804502]; RBM14 (BioGRID) [PMID 30804502]; RBM15 (BioGRID) [PMID 30804502]; RBM15B (BioGRID) [PMID 30804502]; RBM17 (BioGRID) [PMID 30804502]; RBM22 (BioGRID) [PMID 30804502]; RBM25 (BioGRID) [PMID 30804502]; RBM27 (BioGRID) [PMID 30804502]; RBM28 (BioGRID) [PMID 30804502]; RBM3 (BioGRID) [PMID 30804502]; RBM39 (BioGRID) [PMID 28302793, 30804502]; RBM4 (BioGRID) [PMID 30804502]; RBM42 (BioGRID) [PMID 30804502]; RBM45 (IntAct/BioGRID) [PMID 26979993]; RBM5 (BioGRID) [PMID 30804502]; RBM7 (BioGRID) [PMID 30804502]; RBM8A (BioGRID) [PMID 30804502]; RBMS3 (BIND) [PMID 15688037]; RBMX (BioGRID) [PMID 30804502]; RBMX2 (BioGRID) [PMID 30804502]; RBPJ (BioGRID) [PMID 30804502]; RBSN (BIND) [PMID 15688037]; RBX1 (BioGRID) [PMID 22863883, 30349055, 30804502].
H4C11 interacts with RC3H1 (BioGRID) [PMID 30209976]; RC3H2 (BioGRID) [PMID 30209976]; RCC1 (IntAct/BioGRID) [PMID 20347844, 30021884, 30804502]; RCC2 (BioGRID) [PMID 30804502]; RCHY1 (BioGRID) [PMID 34091597]; RCOR1 (BioGRID) [PMID 30804502]; RCOR3 (BioGRID) [PMID 30804502]; RECQL4 (BioGRID) [PMID 29229926]; RECQL5 (BioGRID) [PMID 30804502]; REEP4 (BioGRID) [PMID 30804502]; REEP5 (BioGRID) [PMID 34079125]; REST (BioGRID) [PMID 27976729, 30804502]; RFC1 (BIND/BioGRID) [PMID 15616580, 27248496, 30804502]; RFC2 (BioGRID) [PMID 27248496, 30804502]; RFC3 (BioGRID) [PMID 27248496, 30804502]; RFC4 (BioGRID) [PMID 27248496, 30804502]; RFC5 (BioGRID) [PMID 27248496, 30804502]; RFWD3 (BioGRID) [PMID 30804502]; RFX5 (BioGRID) [PMID 30804502]; RFX7 (BioGRID) [PMID 30804502]; RFXANK (BioGRID) [PMID 30804502]; RFXAP (BioGRID) [PMID 30804502]; RGPD3 (BioGRID) [PMID 30804502]; RIC1 (IntAct) [PMID 24502978]; RIF1 (BioGRID) [PMID 27248496, 30804502].